# Fibroblast, Cardiac atrium

Organism: Homo sapiens
Source: CellMarker 2.0
Tissue: Cardiac atrium
Condition: normal

Marker genes (3):
- VCAN (versican): review (PMID 32403949)
- ADAMTS4 (ADAM metallopeptidase with thrombospondin type 1 motif 4): review (PMID 32403949)
- AXL (AXL receptor tyrosine kinase): review (PMID 32403949)

Cell Ontology: CL:0000057
Papers: Transcriptional and Cellular Diversity of the Human Heart. Circulation 2020 (PMID 32403949)
